Organism: Homo sapiens
Source: ChEA3 tissue library, skin
Content: genes co-expressed with the factor in samples of this tissue

Co-expressed genes (300):
EOLA2, TIMCC, TIMM17B, RPL26L1, TOMM5, NME1, RFC2, ELP6, POLR2C, MRPS7, EXOSC5, PDXP, ALKBH2, TARBP2, SNRPC, MRPS24, FDPSP4, RP11-1O7.1, MEA1, STRA13, SNRNP25, DTYMK, FRG1CP, COA3, NDUFAF3,
POLR2G, RP11-4M23.7, TIMMDC1, MRPS12, TMEM106C, SEC61B, CISD3, POP7, C1orf35, MDH1, COX8A, NDUFAB1, C8orf33, TUBA1B, UBB, GPATCH4, SAE1, CKS1B, XTBD1, PSMB4, C15orf61, PSRC1, SLIRP, MRPL14, SIVA1,
SF3B6, MRPS26, ATP5PF, PMF1, EIF3I, CIAO1, IQCC, COPS3, DGUOK, MRPL33, SSR4, PSMB1, VN1R107P, DNAJC8, TXNL4A, MRPL10, BOLA3, SF3A3, VPS72, GINS4, MRPL37, GPS2P1, BRMS1, SELENOH, H2AZ1,
PSMA3, RP11-347C12.12, BUD31, GTF3C6, PSMA1, G6PC3, IVD, SNRPG, NDUFB11, SNRPD2, ASS1P2, EFCAB9, DPM2, MRPL47, TSFM, AP2S1, CIMAP1C, MLST8, NPM1P2, SNRPD3, DCTPP1, FAM229B, PSMD13, RP11-6C10.1, CARD19,
TIMM13, NDUFB10, LSP1P1, ELP5, CHCHD1, POMP, CIAO2B, POLA2, AEN, OTUB1, COA4, NDUFB6, MRPL57, CTD-2230M5.1, RP11-274J15.2, PSMG3, MRPL16, ILF2, TFB1M, BANF1, FCRLB, BEX3, POLR2J, RP11-71C5.2, ACP1,
BCAS2, CPNE1, MPDU1, LSM7, POLR2I, NOP10, CDK4, MCRIP2, DHRSX, CACYBP, CHCHD3P3, RAN, CLIC1, LDHB, RHBDD3, ZNF696, ATP5MC2, COPS6, PARK7, GPS2, LSM10, DHX30, SNRPF, SSR2, GAPDH,
SDR39U1, RP11-361A23.3, MRPL11, NUTF2, TRIP13, PSMB6, UTP4, KARS1, SCAMP3, HSPE1, SS18L2, MRPS34, PSMD10, NDUFB8, RPUSD3, RPA3, MIEN1, C19orf53, ADSL, GSTT1, PSEN2, NXT1, ANKRD39, ITPA, ZNF511,
QARS, CCT7, QPCTL, COPS8, PSMB3, RNASEH2A, ID3, RP11-893G17.4, TIPRL, CLDN22, DPH3, IDH3G, PWP1, ARL2, ATP5MC1, PRADC1, HNRNPA1L3, OST4, MRPL18, THAP4, UBE2L3, RP11-665C16.9, NDUFA11, MIF, GNG5,
MCM7, TMEM216, RP11-305O4.2, HINT1, GFER, CTD-2282P23.1, MCRIP1, ATP5MF, MRPL54, SMIM12, CLPP, NHP2, MYL6B, FDX2, TROAP, CH17-13I23.3, NUDT1, EMG1, NDUFC1, LYRM4, ARF4, MRPL55, DEFB109D, TXN2, ACOT7,
LSM2, NDUFA6, BLOC1S1, MRPL49, NSF, STOML2, CLN6, OR2A15P, SUPT3H, MED18, PHPT1, MRPL17, RUVBL2, WDR83OS, TMEM258, USE1, DPPA3P1, CDCA5, RPSAP61, AGAP14P, MYBL2, MRPL53, CTD-3018O17.6, JAGN1, TUBG1,
DAD1, CHCHD5, AXL, GALM, FKBP3, PIGY, ERI3, PAFAH1B2, TAF9, HSD17B10, PSMA7, DDT, MRPS33, HSPA9P1, CHRNA5, CCNB1IP1, RTCB, NDUFA8, MCRS1, UROS, AC010492.5, ST20-MTHFS, TMEM14C, LSM3, UQCR10,
ECHS1, RP11-500M8.7, SF3B5, NEDD8, LDHA, PSMB5, MRPL34, ATP5MKP1, HINT2, USP22, AKR1A1, HSPE1P21, TIMM10, RAF1P1, TMA7, RP11-111F16.2, UXT, NDUFA7, GMNN, CDT1, PARL, LSM12, AP4B1, RP11-124G5.2, CDC123

Transcription factor: ZNF689 (zinc finger protein 689)
